Organism: Homo sapiens
Source: miEAA, GO Annotations indirect mature

microRNAs (60):
- hsa-miR-5582-3p
- hsa-miR-5003-3p
- hsa-miR-665
- hsa-miR-3617-3p
- hsa-miR-3929
- hsa-miR-30d-5p
- hsa-miR-4786-3p
- hsa-miR-7854-3p
- hsa-miR-155-5p
- hsa-miR-1-3p
- hsa-miR-548av-5p
- hsa-miR-127-5p
- hsa-miR-22-3p
- hsa-miR-16-5p
- hsa-miR-103a-3p
- hsa-miR-4698
- hsa-miR-922
- hsa-miR-34a-3p
- hsa-miR-101-3p
- hsa-miR-107
- hsa-miR-484
- hsa-miR-646
- hsa-miR-1252-3p
- hsa-miR-30e-5p
- hsa-miR-374a-5p
- hsa-miR-30b-5p
- hsa-miR-218-5p
- hsa-miR-199a-5p
- hsa-miR-302c-5p
- hsa-miR-4478
- hsa-miR-551b-5p
- hsa-miR-32-5p
- hsa-miR-4291
- hsa-miR-6828-5p
- hsa-miR-3155a
- hsa-miR-421
- hsa-miR-3155b
- hsa-miR-30c-5p
- hsa-miR-6134
- hsa-miR-7162-3p
- hsa-miR-9-3p
- hsa-miR-21-5p
- hsa-miR-671-5p
- hsa-miR-7160-5p
- hsa-miR-30a-5p
- hsa-miR-124-3p
- hsa-miR-335-5p
- hsa-miR-106b-5p
- hsa-miR-761
- hsa-miR-3185
- hsa-miR-3646
- hsa-miR-3143
- hsa-miR-6079
- hsa-miR-548k
- hsa-miR-3190-3p
- hsa-miR-3908
- hsa-miR-3619-5p
- hsa-miR-214-3p
- hsa-miR-543
- hsa-miR-8054

microRNA set: L27 domain binding (GO:0097016)
